Organism: Mus musculus
Source: Alliance of Genome Resources curated wild-type expression (part 8 of 17)
Aspect: anatomical structure
Further genes annotated only to more specific terms: 3832

Genes expressed here, continued:
- Atp5if1: (TS24, RNA in situ) PMID:15582152; (TS22, RNA in situ) PMID:15582152
- Cfap410: (TS22, RT-PCR) PMID:40933646; (TS20, RT-PCR) PMID:40933646; 4 more
- Nhlh2: (TS28, knock-in reporter) PMID:24194600; (TS21, RNA in situ) PMID:24952961; 7 more
- Adamts15: (TS21, RNA in situ) PMID:24220035
- Ccdc188: (TS23, RNA in situ) PMID:21267068
- Unc5a: (TS26, RNA in situ) PMID:24952961; (TS21, RNA in situ) PMID:24952961; 3 more
- Ncoa3: (TS21, RNA in situ) PMID:24952961; (TS26, RNA in situ) PMID:24952961; 5 more
- Ddit4l: (TS21, RNA in situ) PMID:24952961; (TS19, RNA in situ) PMID:24952961; 3 more
- Arhgap12: (TS23, RNA in situ) PMID:21267068
- Zdhhc8: (TS27, RT-PCR) PMID:14614146; (TS26, RT-PCR) PMID:14614146; 3 more
- Prss12: (TS24, RNA in situ) PMID:24952961; (TS23, northern) PMID:10095086; 13 more
- Rhot1 (ras homolog family member T1): (TS20, western) PMID:29311115; (TS26, western) PMID:27705781
- Cdk5r2 (cyclin dependent kinase 5, regulatory subunit 2): (TS27, RNA in situ) PMID:11226314; (TS26, western) PMID:10923673; 4 more
- Zfp54: (TS28, northern) PMID:10384051
- Map4k4: (TS28, northern) PMID:9135144; (TS22, RNA in situ) PMID:11967148
- Pot1b: (TS28, RT-PCR) PMID:16839877; (TS28, RT-PCR) PMID:17053789
- Ptprr: (TS28, northern) PMID:7832766
- Rtl5: (TS22, RT-PCR) PMID:15716091; (TS28, RT-PCR) PMID:15716091
- Osbpl2: (TS28, RT-PCR) PMID:12215260
- Manf: (TS28, northern) PMID:18718866; (TS27, RT-PCR) PMID:18718866; 3 more
- Rbm42 (RNA binding motif protein 42): (TS28, northern) PMID:19170760
- Tlr8: (TS24, RT-PCR) PMID:22666391; (TS23, RT-PCR) PMID:22666391; 7 more
- D11Pas30: (TS28, RT-PCR) PMID:12383505
- Nrip1: (TS26, RNA in situ) PMID:24952961; (TS28, RNA in situ) PMID:24952961; 7 more
- Med8: (TS28, RT-PCR) PMID:19624305; (TS22, RNA in situ) PMID:21122108
- Pmch: (TS21, RNA in situ) PMID:24952961; (TS26, RNA in situ) PMID:24952961; 3 more
- Lrfn3: (TS28, northern) PMID:16828986
- Mob2: (TS28, knock-in reporter) PMID:24194600
- Eef1akmt2: (TS28, knock-in reporter) PMID:24194600
- Scarf1: (TS28, western) PMID:15247299; (TS26, western) PMID:15247299
- Kdm4a: (TS28, RT-PCR) PMID:19624305
- Apob: (TS28, RT-PCR) PMID:15265030
- Plxna2: (TS27, northern) PMID:8806646; (TS23, RNA in situ) PMID:21267068; 5 more
- Cdkn2d: (TS28, northern) PMID:9244355; (TS28, northern) PMID:10498883; 8 more
- Ap1m2: (TS27, RNA in situ) PMID:11591131
- Meltf: (TS28, RT-PCR) PMID:15716025
- Was: (TS28, RT-PCR) PMID:16723544
- Itgb1: (TS24, northern) PMID:8821033; (TS21, RNA in situ) PMID:24952961; 6 more
- Ift172: (TS20, RT-PCR) PMID:29298325; (TS28, knock-in reporter) PMID:24194600
- Cited4: (TS28, northern) PMID:12504852; (TS28, knock-in reporter) PMID:24194600
- Kcnab3 (potassium voltage-gated channel, shaker-related subfamily, beta member 3): (TS28, RNA in situ) PMID:24952961; (TS26, RNA in situ) PMID:24952961
- Gjd2: (TS28, northern) PMID:9645468; (TS28, northern) PMID:11501764; 21 more
- Meioc: (TS21, RT-PCR) PMID:26742488; (TS28, RT-PCR) PMID:26742488
- Oprd1: (TS28, western) PMID:24855103; (TS24, RNA in situ) PMID:24952961; 6 more
- Nckap5l: (TS24, RNA in situ) PMID:15582152; (TS22, RNA in situ) PMID:15582152
- Wnt8b (WNT family member 8B): (TS26, RNA in situ) PMID:24952961; (TS28, RNA in situ) PMID:24952961; 5 more
- Dkk3 (dickkopf WNT signaling pathway inhibitor 3): (TS24, RNA in situ) PMID:24952961; (TS26, RNA in situ) PMID:24952961; 5 more
- Hemgn: (TS28, knock-in reporter) PMID:24194600
- Nbl1: (TS28, RNase protection) PMID:9831647
- Coro1b: (TS28, northern) PMID:9778037; (TS20, immunohistochemistry) PMID:23562652; 1 more
- Slc17a6: (TS28, knock-in reporter) PMID:24194600; (TS28, knock-in reporter) PMID:28463228; 10 more
- Kcnb1: (TS28, knock-in reporter) PMID:24194600; (TS28, northern) PMID:1383027; 1 more
- Nr2c1: (TS21, RNA in situ) PMID:24952961; (TS26, RNA in situ) PMID:24952961; 5 more
- Ash2l: (TS28, knock-in reporter) PMID:24194600
- Cdkl4: (TS28, knock-in reporter) PMID:24194600
- Commd6: (TS28, northern) PMID:11829485
- Plac9: (TS28, knock-in reporter) PMID:24194600
- Marf1 (meiosis regulator and mRNA stability 1): (TS21, RT-PCR) PMID:16033648; (TS27, RT-PCR) PMID:16033648
- Pde1a: (TS24, RNA in situ) PMID:24952961; (TS28, northern) PMID:9032278; 3 more
- Pcdhga4: (TS28, RNA in situ) PMID:15964765
- Klhl18: (TS23, RNA in situ) PMID:21267068
- Epm2a: (TS28, northern) PMID:11355878; (TS27, northern) PMID:11355878
- BC061237: (TS23, RNA in situ) PMID:21267068
- Ext2: (TS28, northern) PMID:9232192
- Ppp1r9a: (TS27, RT-PCR) PMID:12840045; (TS28, northern) PMID:12840045; 2 more
- Ttyh2: (TS23, RNA in situ) PMID:21267068
- Slc22a12: (TS28, knock-in reporter)
- Ikzf2: (TS25, RNA in situ) PMID:9560339
- Dpp8: (TS25, RNA in situ) PMID:19581630
- Eno2: (TS28, RT-PCR); (TS28, RT-PCR) PMID:10527628
- Serpinb11: (TS28, RT-PCR) PMID:17562709
- Glrp1: (TS28, RT-PCR)
- Vbp1: (TS28, northern) PMID:9931330; (TS28, RNA in situ) PMID:9931330; 1 more
- Jup: (TS28, knock-in reporter) PMID:24194600; (TS22, RNA in situ) PMID:21122108; 2 more
- Rlim: (TS28, northern) PMID:11013082
- Bace2: (TS17, RNA in situ) PMID:12466854; (TS28, RT-PCR) PMID:12466854
- Slc50a1: (TS28, knock-in reporter) PMID:24194600
- Tek: (TS19, RNA in situ) PMID:24952961; (TS26, RNA in situ) PMID:24952961; 8 more
- Dock1: (TS28, northern) PMID:18820033
- Gp1bb: (TS28, RT-PCR) PMID:11709542
- Tspan11: (TS28, knock-in reporter) PMID:24194600
- Gps1: (TS28, northern) PMID:15183309; (TS28, western) PMID:15183309
- 1700065I16Rik: (TS28, RT-PCR) PMID:18385073
- Frzb: (TS28, northern) PMID:9118218; (TS28, RNA in situ) PMID:24952961; 8 more
- Mrps11: (TS28, RT-PCR) PMID:32987154
- Xlr3b: (TS27, RT-PCR) PMID:15908953
- Hmgcs1: (TS19, RNA in situ) PMID:24146773
- Dnm3os: (TS25, RT-PCR) PMID:15885504; (TS28, RT-PCR) PMID:15885504; 2 more
- Flt3 (FMS-like tyrosine kinase 3): (TS22, RT-PCR) PMID:1648448; (TS27, RT-PCR) PMID:8896402; 7 more
- Dux: (TS28, RT-PCR) PMID:17668377
- Mir182: (TS28, RT-PCR) PMID:17597072
- Fzd7: (TS19, RNA in situ) PMID:24952961; (TS21, RNA in situ) PMID:24952961; 4 more
- Ftsj3: (TS28, RT-PCR) PMID:8842733; (TS26, RT-PCR) PMID:8842733
- Cox8c: (TS28, RT-PCR) PMID:34326397
- Far2: (TS28, RNA in situ) PMID:24952961; (TS24, RNA in situ) PMID:24952961; 3 more
- Mir872: (TS23, RT-PCR) PMID:37679839
- Pax2: (TS28, RNA in situ) PMID:24952961; (TS21, RNA in situ) PMID:24952961; 5 more
- Mrps26: (TS28, RT-PCR) PMID:32987154
- Plxna4: (TS21, RNA in situ) PMID:24952961; (TS19, RNA in situ) PMID:24952961; 3 more
- Rplp0: (TS22, RT-PCR) PMID:25261685; (TS22, western) PMID:25261685
- Sv2c: (TS26, western) PMID:8738414; (TS21, western) PMID:8738414; 5 more
- Col2a1: (TS24, RNA in situ) PMID:1879363; (TS24, RNA in situ) PMID:24952961; 24 more
- Zfp580: (TS28, knock-in reporter) PMID:24194600
- Eras: (TS28, northern) PMID:12787504
- Htatsf1: (TS27, RT-PCR) PMID:16033648; (TS21, RT-PCR) PMID:16033648
- Ube2g1 (ubiquitin-conjugating enzyme E2G 1): (TS28, knock-in reporter) PMID:24194600
- Pemt: (TS25, RT-PCR) PMID:34702858; (TS21, RT-PCR) PMID:34702858; 4 more
- Hck: (TS20, immunohistochemistry); (TS17, immunohistochemistry)
- Plpp3 (phospholipid phosphatase 3): (TS28, knock-in reporter) PMID:24194600
- Mef2a: (TS28, RT-PCR) PMID:24694307; (TS24, RNA in situ) PMID:24952961; 4 more
- Efcab11: (TS28, knock-in reporter) PMID:24194600
- Zfp609 (zinc finger protein 609): (TS28, knock-in reporter) PMID:24194600
- Ndufaf7: (TS22, RNA in situ) PMID:15582152; (TS24, RNA in situ) PMID:15582152
- Atn1 (atrophin 1): (TS28, northern) PMID:9070948; (TS28, knock-in reporter) PMID:24194600; 1 more
- Cd44: (TS26, RNA in situ) PMID:24952961; (TS24, RNA in situ) PMID:24952961; 5 more
- Osbpl9: (TS23, RNA in situ) PMID:21267068; (TS28, RT-PCR) PMID:12215260
- Ntng1: (TS26, RNA in situ) PMID:24952961; (TS27, RNA in situ) PMID:11804778; 4 more
- Lin7a: (TS23, western) PMID:10846156; (TS24, western) PMID:10846156; 3 more
- Ptk7: (TS28, RNA in situ) PMID:24952961; (TS21, RNA in situ) PMID:24952961; 4 more
- Prelid2: (TS28, RT-PCR) PMID:31202927; (TS20, RT-PCR) PMID:19847657; 2 more
- Nipal3: (TS28, northern) PMID:19738379; (TS23, RNA in situ) PMID:21267068
- 1700012B09Rik: (TS28, RT-PCR) PMID:28666954; (TS28, RT-PCR) PMID:27914912; 2 more
- Lrrc58: (TS26, RT-PCR) PMID:41213800
- Fmnl1: (TS28, RT-PCR) PMID:26272686; (TS23, RT-PCR) PMID:26272686; 2 more
- Kndc1: (TS28, RNA in situ) PMID:17984326; (TS28, immunohistochemistry) PMID:17984326; 2 more
- Prkn: (TS28, western) PMID:15063093; (TS28, western) PMID:11675120; 13 more
- Pim1: (TS28, northern) PMID:9294606; (TS28, northern) PMID:15199164
- Cyp2d22 (cytochrome P450, family 2, subfamily d, polypeptide 22): (TS28, RT-PCR) PMID:12745259
- Cbfb: (TS28, northern) PMID:7862157; (TS23, RT-PCR) PMID:19121369; 1 more
- Snx3: (TS28, knock-in reporter) PMID:24194600
- Hoxd3 (homeobox D3): (TS28, RT-PCR)
- Slc13a3: (TS28, knock-in reporter) PMID:24194600
- Kifc5b: (TS28, northern) PMID:10775188; (TS28, RT-PCR) PMID:10775188; 1 more
- Efemp1: (TS26, RNA in situ) PMID:24952961; (TS28, RNA in situ) PMID:24952961
- Adgrf5: (TS28, RT-PCR) PMID:23590306; (TS28, RT-PCR) PMID:22837050; 1 more
- Peg10 (paternally expressed 10): (TS21, RNA in situ) PMID:24952961; (TS28, RNA in situ) PMID:24952961; 9 more
- Npr1: (TS28, RT-PCR) PMID:23020941; (TS26, RT-PCR) PMID:23020941; 4 more
- Mrpl51: (TS28, knock-in reporter) PMID:24194600; (TS28, RT-PCR) PMID:32987154
- Vamp7: (TS28, western) PMID:15920476; (TS28, northern) PMID:10564831
- Has1 (hyaluronan synthase 1): (TS28, knock-in reporter) PMID:24194600
- Mir125b-1 (microRNA 125b-1): (TS27, northern) PMID:15845075; (TS24, northern) PMID:15845075; 5 more
- Mad2l2: (TS28, RT-PCR) PMID:24356953
- Phkg2: (TS28, knock-in reporter) PMID:24194600
- Cdk5r1: (TS22, RNA in situ) PMID:11226314; (TS21, RNA in situ) PMID:11226314; 26 more
- Cd4: (TS28, RT-PCR)
- Sptbn5: (TS28, western) PMID:18796539
- Map1lc3b: (TS26, western) PMID:26235979; (TS26, western) PMID:32553155; 1 more
- Upf3a: (TS22, RT-PCR) PMID:23821644; (TS27, RNA in situ) PMID:23821644; 7 more
- D11Pas21: (TS28, RT-PCR) PMID:12383505
- Klf14: (TS28, knock-in reporter) PMID:24194600
- Zfp451: (TS24, RNA in situ) PMID:15582152; (TS22, RNA in situ) PMID:15582152
- Pard6a: (TS28, RT-PCR) PMID:15537664
- Utrn: (TS28, northern) PMID:7731967; (TS23, RNA in situ) PMID:7731967; 1 more
- Hapln1: (TS28, northern) PMID:11027579; (TS27, northern) PMID:11027579; 2 more
- Galnt1 (polypeptide N-acetylgalactosaminyltransferase 1): (TS27, RT-PCR) PMID:27629416; (TS28, RT-PCR) PMID:27629416; 7 more
- Gsc2: (TS24, RNA in situ) PMID:24952961; (TS26, RNA in situ) PMID:24952961; 6 more
- Dab1: (TS21, RNA in situ) PMID:9338784; (TS21, RNA in situ) PMID:24952961; 53 more
- Celf2: (TS27, western) PMID:11158314; (TS22, RT-PCR) PMID:27512039; 6 more
- Rcan3: (TS28, RT-PCR) PMID:25783055; (TS28, northern) PMID:11080588
- Gng3: (TS23, RNA in situ) PMID:21267068
- Elavl4: (TS21, western) PMID:15086518; (TS28, western) PMID:20584986; 7 more
- Nfic: (TS28, northern) PMID:9056636; (TS28, RNA in situ) PMID:9056636; 1 more
- Pou5f1: (TS28, northern) PMID:12787504; (TS23, RT-PCR) PMID:29380422; 4 more
- Rab5c (RAB5C, member RAS oncogene family): (TS28, northern) PMID:8486736
- St7l: (TS28, RT-PCR) PMID:12060862
- Rprm: (TS26, RNA in situ) PMID:24952961; (TS19, RNA in situ) PMID:24952961; 3 more
- Prr15l: (TS28, knock-in reporter) PMID:24194600
- Junb: (TS28, knock-in reporter) PMID:24194600
- D11Pas76: (TS28, RT-PCR) PMID:12383505
- Msh4: (TS28, RT-PCR) PMID:15527976
- Slc66a3: (TS18, RT-PCR) PMID:25681390
- Adarb2: (TS21, RT-PCR) PMID:16033648; (TS28, RT-PCR) PMID:23571754; 1 more
- Hnrnpl: (TS21, RT-PCR) PMID:16033648; (TS27, RT-PCR) PMID:16033648; 1 more
- Nr4a1: (TS26, RNA in situ) PMID:24952961; (TS28, northern) PMID:1491694; 4 more
- Stim1: (TS24, RNA in situ) PMID:18488020; (TS21, RT-PCR) PMID:9680387
- Tmt1b: (TS28, knock-in reporter) PMID:24194600
- Nkx6-1: (TS23, RNA in situ) PMID:20549744
- Cntnap5c: (TS28, RT-PCR) PMID:18949514
- Rilpl1: (TS28, knock-in reporter) PMID:24194600
- Cyp3a11: (TS28, RT-PCR) PMID:12745259
- Fxyd2: (TS28, RT-PCR) PMID:11526196
- Mir344b: (TS19, RNA in situ) PMID:27034842; (TS23, RNA in situ) PMID:27034842; 8 more
- Ginm1: (TS28, knock-in reporter) PMID:24194600
- Slit3: (TS26, RNA in situ) PMID:24952961; (TS21, RNA in situ) PMID:24952961; 6 more
- Snrnp70: (TS21, RT-PCR) PMID:16033648; (TS23, RT-PCR) PMID:21283520; 2 more
- Mmp16: (TS28, RT-PCR); (TS28, knock-in reporter) PMID:24194600; 1 more
- Pcp2: (TS26, RNA in situ) PMID:24952961; (TS28, RNA in situ) PMID:24952961; 1 more
- Elfn1: (TS25, western) PMID:25047565; (TS28, western) PMID:25047565; 2 more
- Pogz: (TS21, RNA in situ) PMID:24952961; (TS25, western) PMID:31430754; 10 more
- Dcaf10: (TS28, knock-in reporter) PMID:24194600
- Wnk2: (TS23, RNA in situ) PMID:21267068; (TS28, RNA in situ) PMID:34384519
- Rfx4: (TS20, RNA in situ) PMID:12925582; (TS26, northern) PMID:12925582; 4 more
- Ntf3: (TS26, RNA in situ) PMID:24952961; (TS21, RNA in situ) PMID:24952961; 5 more
- Kif5c: (TS26, RNA in situ) PMID:24952961; (TS28, RNA in situ) PMID:24952961; 3 more
- Tafa2: (TS22, RNA in situ) PMID:15582152; (TS24, RNA in situ) PMID:15582152
- Gcgr: (TS28, RT-PCR) PMID:8156917
- Rmst: (TS17, RNA in situ) PMID:20062813; (TS22, northern) PMID:20062813; 2 more
- Mixl1: (TS26, RNA in situ) PMID:24952961; (TS28, RNA in situ) PMID:24952961
- Dnajc17: (TS28, knock-in reporter) PMID:24194600
- Adcy6: (TS22, RNA in situ) PMID:15582152; (TS24, RNA in situ) PMID:15582152
- Phtf2: (TS26, RNA in situ) PMID:24952961; (TS28, RNA in situ) PMID:24952961; 3 more
- Npnt: (TS22, RT-PCR) PMID:28345658; (TS25, northern) PMID:19944102
- Marveld2: (TS28, knock-in reporter) PMID:24194600
- Rnf38: (TS23, RNA in situ) PMID:21267068
- Gnb4 (guanine nucleotide binding protein (G protein), beta 4): (TS28, RNA in situ) PMID:24952961; (TS19, RNA in situ) PMID:24952961; 4 more
- Macir: (TS28, knock-in reporter) PMID:24194600
- Elp4: (TS24, RT-PCR) PMID:39747033; (TS26, RT-PCR) PMID:39747033; 1 more
- Cckar: (TS28, RNA in situ) PMID:24952961; (TS19, RNA in situ) PMID:24952961; 2 more
- Enpep: (TS28, immunohistochemistry) PMID:17360568
- Gdpd1: (TS23, RNA in situ) PMID:21267068
- Lmod3: (TS23, RNA in situ) PMID:21267068
- Pcdh7: (TS25, RT-PCR) PMID:23920377; (TS25, RT-PCR) PMID:22415368
- Mx2: (TS17, RNA in situ) PMID:12466854
- Lsm1 (LSM1 homolog, mRNA degradation associated): (TS28, knock-in reporter) PMID:24194600
- Zbtb18: (TS24, RT-PCR) PMID:17447250; (TS19, RNA in situ) PMID:24146773; 3 more
- Amotl1 (angiomotin-like 1): (TS26, RNA in situ) PMID:24952961; (TS21, RNA in situ) PMID:24952961; 3 more
- Ephb1: (TS26, RNA in situ) PMID:24952961; (TS19, RNA in situ) PMID:24952961; 9 more
- Cish: (TS22, northern) PMID:10867663; (TS24, northern) PMID:10867663; 2 more
- Klf11: (TS20, RT-PCR) PMID:20201061
- Clec10a: (TS28, RT-PCR) PMID:12016228
- Boll: (TS21, RT-PCR) PMID:16033648
- Cnot10: (TS21, western) PMID:21741365; (TS25, western) PMID:21741365; 3 more
- Htr1b: (TS28, RT-PCR); (TS28, knock-in reporter) PMID:24194600; 5 more
- Fat4 (FAT atypical cadherin 4): (TS20, RNA in situ) PMID:16059920
- Bahcc1: (TS24, RNA in situ) PMID:15582152; (TS22, RNA in situ) PMID:15582152
- Unc119b: (TS28, knock-in reporter) PMID:24194600
- Slc8a1: (TS28, western) PMID:12781968; (TS23, RNA in situ) PMID:21267068; 5 more
- Btrc: (TS19, RNA in situ) PMID:24952961; (TS28, knock-in reporter) PMID:24194600; 5 more
- Nxf2 (nuclear RNA export factor 2): (TS26, western) PMID:16027110; (TS28, western) PMID:16027110; 5 more
- Myoparr (myogenin promoter-associated myogenic regulatory antisense lncRNA): (TS22, RT-PCR) PMID:30622218
- Entpd5: (TS28, western) PMID:10506756; (TS28, northern) PMID:10506756
- Sema6d: (TS17, RNA in situ) PMID:14977921; (TS28, northern) PMID:14715272; 9 more
- Large2 (LARGE xylosyl- and glucuronyltransferase 2): (TS25, RT-PCR) PMID:24256719
- Hoxa13: (TS28, RT-PCR)
- Rab6a: (TS27, western) PMID:8738414; (TS22, western) PMID:8738414; 7 more
- Syne3 (spectrin repeat containing, nuclear envelope family member 3): (TS28, RT-PCR) PMID:22826121; (TS28, knock-in reporter) PMID:24194600
- Dab2 (disabled 2, mitogen-responsive phosphoprotein): (TS28, immunohistochemistry) PMID:18680569; (TS28, northern) PMID:10340473
- Chrna3: (TS28, northern) PMID:10095079; (TS28, RT-PCR) PMID:12225896; 8 more
- Adad2: (TS21, RT-PCR) PMID:16033648; (TS27, RT-PCR) PMID:16033648
- Atp5f1b: (TS24, RNA in situ) PMID:15582152; (TS28, western) PMID:23889209; 1 more
- Fasl: (TS23, immunohistochemistry) PMID:16652108; (TS28, RT-PCR)
- Ralgapa1: (TS28, northern) PMID:12200424
- Tor1a: (TS21, western) PMID:16458269; (TS25, northern) PMID:16458269; 11 more
- Taf4b: (TS28, RT-PCR) PMID:24982181
- Vasn: (TS22, knock-in reporter) PMID:22426063
- Kansl1: (TS22, western) PMID:32541879
- Ankrd37: (TS28, RT-PCR) PMID:31202927
- Angpt2: (TS19, RT-PCR) PMID:19164599; (TS28, RT-PCR) PMID:19164599; 9 more
- Phf21b: (TS23, RNA in situ) PMID:21267068
- Trp53cor1: (TS28, knock-in reporter) PMID:26034286
- Cnot8: (TS28, western) PMID:21741365; (TS27, western) PMID:21741365; 3 more
- Npsr1: (TS26, RNA in situ) PMID:24952961; (TS28, RNA in situ) PMID:24952961; 2 more
- Ppp1r2: (TS28, western) PMID:26558779; (TS23, RNA in situ) PMID:21267068
- Slc7a1: (TS28, RT-PCR) PMID:9334265
- Tor1aip1: (TS28, knock-in reporter) PMID:24194600
- Pum2: (TS28, RT-PCR) PMID:22645261; (TS28, northern) PMID:11780640; 3 more
- Cstf3: (TS28, northern) PMID:10568747
- Dnajc28: (TS23, RT-PCR) PMID:12466855; (TS27, RT-PCR) PMID:12466855; 1 more
- Fat3: (TS24, RNA in situ) PMID:24952961; (TS21, RNA in situ) PMID:24952961; 4 more
- Hmga1: (TS28, knock-in reporter) PMID:24194600; (TS24, RNA in situ) PMID:24952961; 10 more
- Dsg2 (desmoglein 2): (TS28, knock-in reporter) PMID:24194600; (TS28, RT-PCR) PMID:12787123
- Scrg1: (TS28, northern) PMID:11087671
- Acadsb (acyl-Coenzyme A dehydrogenase, short/branched chain): (TS28, RT-PCR) PMID:15939374
- Il7r: (TS24, RT-PCR) PMID:8873768; (TS21, RT-PCR) PMID:8873768; 2 more
- Sphk2: (TS28, northern) PMID:10751414
- Sh3bp2: (TS23, RNA in situ) PMID:21267068
- Ilk: (TS28, RT-PCR); (TS28, knock-in reporter) PMID:24194600
- Apc: (TS28, RT-PCR); (TS28, RNA in situ) PMID:24952961; 4 more
- Mog: (TS28, RNA in situ) PMID:24952961; (TS22, western) PMID:29246262; 4 more
- Tbc1d24: (TS23, RNA in situ) PMID:21267068; (TS22, RNA in situ) PMID:26668325; 2 more
- Snx6: (TS19, RT-PCR) PMID:18655203
- Rufy2: (TS27, RT-PCR) PMID:24720729; (TS27, RT-PCR) PMID:16033648; 2 more
- Prkag1: (TS22, northern) PMID:10098881; (TS26, northern) PMID:10098881; 6 more
- Nuak2: (TS19, western) PMID:40770117; (TS28, RT-PCR) PMID:40770117; 10 more
- Rbpms2: (TS21, RT-PCR) PMID:17431699; (TS21, RT-PCR) PMID:16033648; 3 more
- Gsk3a: (TS26, RNA in situ) PMID:24952961; (TS19, RNA in situ) PMID:24952961; 5 more
- Atf3: (TS28, RT-PCR); (TS28, knock-in reporter) PMID:24194600; 1 more
- Osbpl5: (TS22, RT-PCR) PMID:20168089; (TS28, RT-PCR) PMID:12215260
- Cdh22: (TS28, RT-PCR) PMID:22102170; (TS28, RT-PCR) PMID:20723620; 4 more
- Anapc15: (TS28, knock-in reporter) PMID:24194600
- Prkd2: (TS22, RNA in situ) PMID:16377259
- Pla2g12a (phospholipase A2, group XIIA): (TS28, RT-PCR) PMID:11278438
- Lefty1: (TS19, RNA in situ) PMID:24952961; (TS28, RNA in situ) PMID:24952961
- Myorg: (TS28, knock-in reporter) PMID:24194600
- Prdm12 (PR domain containing 12): (TS21, knock-in reporter) PMID:32180559
- Raet1a: (TS18, RNA in situ) PMID:8982867
- Skil: (TS22, RNA in situ) PMID:8834472; (TS28, RNA in situ) PMID:8834472; 3 more
- Sanbr: (TS23, RNA in situ) PMID:21267068
- Avpi1: (TS28, knock-in reporter) PMID:24194600
- Capn15: (TS26, knock-in reporter) PMID:32885237; (TS28, western) PMID:32885237; 1 more
- Ofcc1: (TS22, RT-PCR) PMID:22242126
- Mrps6: (TS28, RT-PCR) PMID:12466854; (TS28, RT-PCR) PMID:32987154; 4 more
- Gpc3: (TS21, RNA in situ) PMID:24952961; (TS24, RNA in situ) PMID:24952961; 4 more
- Cited2: (TS17, RNA in situ) PMID:19598128
- Ctsb: (TS28, RNase protection) PMID:10600178
- Dnajc18: (TS28, knock-in reporter) PMID:24194600
- Med24 (mediator complex subunit 24): (TS28, northern) PMID:12093747
- Aatk: (TS19, RNA in situ) PMID:24952961; (TS24, RNA in situ) PMID:24952961; 3 more
- Pou4f1: (TS28, RNA in situ) PMID:24952961; (TS27, RNase protection) PMID:7904822; 6 more
- Hsf4 (heat shock transcription factor 4): (TS28, knock-in reporter) PMID:24194600; (TS28, RT-PCR) PMID:15537664
- Rsu1: (TS21, RNA in situ) PMID:14651920; (TS27, RNA in situ) PMID:14651920; 1 more
- Syngap1: (TS26, western) PMID:36917980; (TS28, western) PMID:36917980
- Ghitm: (TS28, northern) PMID:16412389
- Emp1: (TS19, northern) PMID:10521561; (TS17, immunohistochemistry) PMID:10521561; 7 more
- Clasp2: (TS28, western) PMID:16123238
- Akr1b1: (TS28, northern) PMID:7851421
- Vps52: (TS28, RT-PCR) PMID:15112104
- Kdm5b (lysine demethylase 5B): (TS28, RT-PCR) PMID:17302988
- Xrcc3: (TS28, knock-in reporter) PMID:24194600
- Nck1: (TS28, northern) PMID:9737977; (TS28, western) PMID:12808099
- Slc13a5: (TS28, RT-PCR) PMID:31202927
- Hus1: (TS28, northern) PMID:10395797
- Hhipl1: (TS28, knock-in reporter) PMID:24194600
- Dmrta2: (TS22, RNA in situ) PMID:41630050; (TS22, RT-PCR) PMID:12609607; 4 more
- Nol4l: (TS28, knock-in reporter) PMID:24194600
- Tbxas1 (thromboxane A synthase 1, platelet): (TS28, RT-PCR) PMID:12745259
- Edn3: (TS28, northern) PMID:8587354; (TS28, northern) PMID:9012511
- Slc2a3: (TS28, RT-PCR) PMID:9108057; (TS28, RT-PCR); 6 more
- Lpar6: (TS28, knock-in reporter) PMID:24194600
- Atp8a1: (TS28, knock-in reporter); (TS28, RT-PCR); 1 more
- Trim36: (TS28, RNA in situ) PMID:24952961; (TS24, RNA in situ) PMID:24952961; 3 more
- Mrpl35: (TS28, RT-PCR) PMID:32987154
- Tspyl1: (TS28, northern) PMID:9730615
- Npas2: (TS27, northern) PMID:9012850; (TS28, RNA in situ) PMID:24952961; 2 more
- Snhg5 (small nucleolar RNA host gene 5): (TS28, RT-PCR) PMID:41507385; (TS28, RT-PCR) PMID:24939938; 1 more
- Lrrn3: (TS21, RNA in situ) PMID:24952961; (TS24, RNA in situ) PMID:24952961; 5 more
- Mcm10: (TS28, RT-PCR) PMID:21693137
- Hecw1 (HECT, C2 and WW domain containing E3 ubiquitin protein ligase 1): (TS23, RNA in situ) PMID:21267068
- Ntrk2: (TS28, knock-in reporter) PMID:24194600; (TS27, RNA in situ) PMID:8221886; 14 more
- Naa15: (TS27, RNase protection) PMID:11297529; (TS21, RNase protection) PMID:11297529; 3 more
- Slc25a27: (TS28, western) PMID:19646951; (TS23, RNA in situ) PMID:21267068
- Nsd2: (TS22, immunohistochemistry) PMID:25677622; (TS26, RNA in situ) PMID:24952961; 5 more
- Cyth4: (TS27, RT-PCR) PMID:30674481
- Ice2: (TS28, RNase protection) PMID:11297529; (TS28, northern) PMID:11297529; 2 more
- Gal (galanin and GMAP prepropeptide): (TS28, knock-in reporter) PMID:24194600; (TS28, RT-PCR); 5 more
- Sdk1: (TS25, northern) PMID:15213259
- Acbd5: (TS23, RNA in situ) PMID:21267068
- Dok7 (docking protein 7): (TS28, northern) PMID:9032278; (TS28, knock-in reporter) PMID:24194600
- Usp12: (TS28, knock-in reporter) PMID:24194600
- Tuba1b: (TS27, northern) PMID:3839797; (TS28, northern) PMID:3839797
- Nr0b1: (TS21, RNA in situ) PMID:24952961; (TS26, RNA in situ) PMID:24952961; 4 more
- Dazap1: (TS28, western) PMID:11604102; (TS21, RT-PCR) PMID:16033648; 2 more
- Lamb3: (TS28, RT-PCR); (TS28, RNA in situ) PMID:24952961
- Pld4: (TS28, RNA in situ) PMID:21085684
- Rpl18: (TS28, RT-PCR) PMID:32299058; (TS23, RT-PCR) PMID:37679839
- Slc9a9: (TS19, RNA in situ) PMID:24952961; (TS21, RNA in situ) PMID:24952961; 4 more
- Rffl: (TS28, RT-PCR) PMID:12383505
- Sox13: (TS26, RNA in situ) PMID:24952961; (TS21, RNA in situ) PMID:24952961; 4 more
- Rab11b: (TS28, western) PMID:31388001; (TS28, RT-PCR) PMID:15112104
- Dpp9: (TS28, knock-in reporter) PMID:24194600; (TS27, RNA in situ) PMID:28887018; 2 more
- Nedd8: (TS27, western) PMID:25581363; (TS27, northern) PMID:1378265; 12 more
- Folr2: (TS26, RNase protection) PMID:9973545; (TS24, RNase protection) PMID:9973545
- Ptgds: (TS28, northern) PMID:12051830; (TS26, RT-PCR) PMID:16923961; 6 more
- Stat3: (TS28, RNA in situ) PMID:24952961; (TS22, northern) PMID:10867663; 9 more
- Ets1: (TS28, RNA in situ) PMID:24952961; (TS23, northern) PMID:7689222; 6 more
- Dennd2b: (TS19, RNA in situ) PMID:19843505
- Snap91: (TS28, western) PMID:25552701; (TS28, RT-PCR) PMID:20511563
- Lgals3bp: (TS28, RT-PCR)
- Urb1: (TS27, RT-PCR) PMID:12466855; (TS28, RT-PCR) PMID:12466854; 2 more
- Pnoc (prepronociceptin): (TS28, RT-PCR); (TS21, RNA in situ) PMID:24952961; 7 more
- Lif: (TS26, RNase protection) PMID:7689430; (TS20, RNase protection) PMID:7689430; 9 more
- Ccn4: (TS19, RNA in situ) PMID:24952961; (TS26, RNA in situ) PMID:24952961; 3 more
- Nfib: (TS28, immunohistochemistry) PMID:18335562; (TS28, RNA in situ) PMID:24952961; 5 more
- Atp2b4: (TS26, RNA in situ) PMID:10434059
- Gm17501: (TS28, RT-PCR) PMID:29716997
- Cyp19a1: (TS19, RT-PCR) PMID:9365205; (TS25, RT-PCR) PMID:9365205; 16 more
- Lpar5: (TS21, RT-PCR) PMID:16774927; (TS20, RNA in situ) PMID:18924241; 2 more
- Slc23a3: (TS28, RT-PCR)
- Pde1c (phosphodiesterase 1C): (TS28, RT-PCR); (TS19, RNA in situ) PMID:24952961; 4 more
- Mrpl20 (mitochondrial ribosomal protein L20): (TS28, RT-PCR) PMID:32987154
- B4galt1: (TS19, northern) PMID:11145975; (TS26, northern) PMID:9813328; 6 more
- Rasa1: (TS25, western) PMID:11044403; (TS27, western) PMID:11044403; 8 more
- Ndrg4: (TS28, knock-in reporter) PMID:24194600
- Slc6a11: (TS28, RNA in situ) PMID:24952961; (TS28, knock-in reporter); 6 more
- Ankrd54 (ankyrin repeat domain 54): (TS28, northern) PMID:19064729
- Gadd45gip1: (TS26, RNA in situ) PMID:19801644
- Lrrc51: (TS28, knock-in reporter) PMID:24194600
- Prpf3: (TS23, RT-PCR) PMID:21283520; (TS28, knock-in reporter) PMID:24194600; 4 more
- Gsc: (TS24, RNA in situ) PMID:24952961; (TS21, RNA in situ) PMID:24952961; 3 more
- Hras: (TS28, western) PMID:16980617; (TS22, RT-PCR) PMID:12589428
- Eif2s2: (TS28, northern) PMID:12051830
- Slc22a5: (TS28, western) PMID:11010964; (TS28, RT-PCR) PMID:11010964
- Tnk2: (TS27, northern) PMID:16052498; (TS23, RNA in situ) PMID:21267068; 5 more
- B4galt2 (UDP-Gal:betaGlcNAc beta 1,4- galactosyltransferase, polypeptide 2): (TS28, northern) PMID:11145975; (TS19, northern) PMID:11145975; 4 more
- Trp53i11: (TS24, RNA in situ) PMID:24952961; (TS21, RNA in situ) PMID:24952961; 3 more
- Ablim2: (TS28, western) PMID:17194709
- Med12: (TS21, RNA in situ) PMID:24952961; (TS24, RNA in situ) PMID:24952961; 3 more
- Spats1 (spermatogenesis associated, serine-rich 1): (TS28, knock-in reporter) PMID:24194600
- AF357426: (TS27, northern) PMID:19264764
- Col5a1: (TS19, RNA in situ) PMID:24952961; (TS21, RNA in situ) PMID:24952961; 5 more
- Sfn: (TS28, RT-PCR) PMID:21574244
- Rgs12 (regulator of G-protein signaling 12): (TS21, immunohistochemistry) PMID:16145674
- Ptprg (protein tyrosine phosphatase receptor type G): (TS27, knock-in reporter) PMID:16782895; (TS28, northern) PMID:16782895; 3 more
- Ctnnb1: (TS28, RT-PCR); (TS26, RNA in situ) PMID:24952961; 12 more
- Ric8a: (TS21, RT-PCR) PMID:17431699; (TS28, knock-in reporter) PMID:12971991; 3 more
- Mbp: (TS26, western) PMID:16236758; (TS26, western) PMID:9736652; 35 more
- Xpnpep3: (TS28, knock-in reporter) PMID:24194600
- Bmp7: (TS17, RNA in situ) PMID:19393343; (TS28, northern) PMID:1715687; 6 more
- Bub1b: (TS28, RT-PCR) PMID:24483844
- Pnck: (TS28, RNA in situ) PMID:17056143; (TS28, northern) PMID:10673339; 1 more
- Sybu (syntabulin (syntaxin-interacting)): (TS22, immunohistochemistry) PMID:16750881
- Emilin3: (TS28, RT-PCR) PMID:22334695
- Raver2: (TS21, RT-PCR) PMID:16033648; (TS27, RT-PCR) PMID:16033648; 1 more
- Mrps24: (TS28, RT-PCR) PMID:32987154
- Npvf: (TS26, RNA in situ) PMID:24952961; (TS28, RNA in situ) PMID:24952961; 2 more
- Fsd1: (TS23, RNA in situ) PMID:21267068
- Grin2b: (TS19, RNA in situ) PMID:24952961; (TS23, western) PMID:10846156; 11 more
- Col5a2: (TS28, RNA in situ) PMID:24952961; (TS24, RNA in situ) PMID:24952961; 3 more
- Invs: (TS28, northern) PMID:9744276; (TS28, northern) PMID:9771707
- Sned1: (TS21, RT-PCR) PMID:34248495
- Krt2 (keratin 2): (TS23, RNA in situ) PMID:21267068
- Cbln3 (cerebellin 3 precursor protein): (TS28, northern) PMID:10964938; (TS28, RNA in situ) PMID:24952961; 6 more
- Rbpms: (TS27, RT-PCR) PMID:16033648; (TS28, RT-PCR) PMID:40602408; 2 more
- Tes: (TS23, RNA in situ) PMID:21267068
- Cmpk2: (TS28, knock-in reporter) PMID:24194600
- Zfp385b: (TS17, RNA in situ) PMID:26755636
- Slc39a2: (TS28, RT-PCR) PMID:14525987
- Bcr: (TS27, RT-PCR) PMID:14614146; (TS28, RT-PCR) PMID:14614146; 3 more
- Dnajc19: (TS22, RT-PCR) PMID:39747033
- Mak16: (TS21, RT-PCR) PMID:16033648; (TS27, RT-PCR) PMID:16033648
- Prdm6: (TS28, northern) PMID:17662997; (TS28, northern) PMID:16537907; 1 more
- Zwilch: (TS28, knock-in reporter) PMID:24194600
- Nek10: (TS28, knock-in reporter) PMID:24194600
- Nckap5: (TS23, RNA in situ) PMID:21267068
- Mir3099: (TS25, RT-PCR) PMID:21466694; (TS23, RT-PCR) PMID:21466694; 5 more
- Smc2: (TS28, RT-PCR)
- Cacng4: (TS28, northern) PMID:15677329; (TS23, RNA in situ) PMID:21267068; 2 more
- Arhgap5: (TS26, western) PMID:12015964
- Rab3ip: (TS28, knock-in reporter) PMID:24194600; (TS28, northern) PMID:7655516
- Igsf11: (TS28, knock-in reporter) PMID:24194600
- Atp13a4: (TS28, RT-PCR) PMID:19731010
- Pcdhb11 (protocadherin beta 11): (TS28, RT-PCR) PMID:18279309; (TS20, RT-PCR) PMID:18279309; 5 more
- Fmnl3: (TS28, knock-in reporter) PMID:24194600
- Sema6b: (TS26, northern) PMID:9361278; (TS28, RNA in situ) PMID:24952961; 6 more
- Elovl4 (ELOVL fatty acid elongase 4): (TS27, northern) PMID:15028285; (TS27, RT-PCR) PMID:15028285; 2 more
- Elmo3: (TS28, RT-PCR) PMID:15537664; (TS28, RT-PCR) PMID:31521773; 1 more
- Pms1: (TS28, northern) PMID:9500552
- Qpct: (TS23, RT-PCR) PMID:26447138; (TS23, RNA in situ) PMID:26447138; 1 more
- Pno1: (TS27, RT-PCR) PMID:16033648; (TS21, RT-PCR) PMID:16033648; 2 more
- Prpf8: (TS28, RT-PCR) PMID:21283520; (TS27, RT-PCR) PMID:16033648; 3 more
- Cbs: (TS25, RT-PCR) PMID:34702858; (TS27, RT-PCR) PMID:34702858; 13 more

Structure: brain
Identifier: EMAPA:16894
Parent terms: is a organ; part of central nervous system; part of head
Child terms with annotated genes: forebrain (9265); hindbrain (7018); midbrain (5710); brain venous system (4); brain meninges (305); brain ventricle (649); brain floor plate (10); brainstem (2765); brain ventricular layer (3784); brain marginal layer (11); brain mantle layer (42); choroid plexus (2708); brain subventricular zone (1341); midbrain-hindbrain junction (202); brain blood vessel (87); brain ependyma (126); brain gray matter (7433); brain vascular element (180); brain white matter (337); circumventricular organ (13); forebrain-midbrain boundary region (1002); brain roof plate (1935); brain ventricle and choroid plexus (2866); neuromere (282)
